microRNA set: FAM168A
Species: Homo sapiens
Database: miEAA, miRTarBase mature

microRNAs (49):
- hsa-miR-6876-5p
- hsa-miR-8081
- hsa-miR-4768-3p
- hsa-miR-6763-5p
- hsa-miR-5702
- hsa-miR-1827
- hsa-miR-6893-5p
- hsa-miR-6888-5p
- hsa-miR-4476
- hsa-miR-6825-5p
- hsa-miR-766-5p
- hsa-miR-548e-5p
- hsa-miR-939-5p
- hsa-miR-6808-5p
- hsa-miR-555
- hsa-miR-331-3p
- hsa-miR-1343-5p
- hsa-miR-3175
- hsa-miR-708-5p
- hsa-miR-4266
- hsa-miR-10a-5p
- hsa-miR-4292
- hsa-miR-8085
- hsa-miR-6791-5p
- hsa-miR-450a-2-3p
- hsa-miR-4779
- hsa-miR-3179
- hsa-miR-3173-3p
- hsa-miR-6891-5p
- hsa-miR-2110
- hsa-miR-6731-5p
- hsa-miR-3202
- hsa-miR-6861-5p
- hsa-miR-4722-5p
- hsa-miR-4259
- hsa-miR-16-5p
- hsa-miR-6810-5p
- hsa-miR-6742-3p
- hsa-miR-6801-5p
- hsa-miR-627-5p
- hsa-miR-6857-5p
- hsa-miR-937-5p
- hsa-miR-940
- hsa-miR-28-5p
- hsa-miR-765
- hsa-miR-4428
- hsa-miR-3139
- hsa-miR-3150a-3p
- hsa-miR-4695-5p
